Transcription factor: ZNF726 (zinc finger protein 726)
Species: Homo sapiens
Database: ChEA3 tissue library, innate immunity
Content: genes co-expressed with the factor in samples of this tissue

Co-expressed genes (300):
KCNA7 RP13-130D24.1 AL353662.1 C6orf141 CYP3A43 HMGB1P39 PLEKHS1 SEC14L6 GS1-124K5.2 CABP4 ZBTB3 ZNF99 NMUR1 RP11-9J18.1 PCDHGA8 IZUMO2 CHRM5 STMND1 CFAP97D1 USHBP1 PCDHB11 AL365202.1 CCDC83 KIR3DX1 ZNF273
ABRAXAS1 CYP27C1 SLC5A5 C8orf34 RP11-570L14.1 NOX4 DIPK2B CFAP221 EYS C6orf132 ZNF626 FAM9B AC111200.2 LRRC10 RP11-58E21.1 POLN SCNN1A PDE6A FKBP9P1 RP11-226E21.4 OPRD1 CCNB3P1 PLPP2 LCA5L FSD2
RASSF6 TMEM40 ZNF665 CTB-167G5.6 CATSPERG INMT GALR1 C2orf81 CNGA1 ELAPOR1 UPK1B SLC27A5 MRPS17P1 SACK1F ZNF383 PGCKA1 ARL17B EFCAB11 PATJ RPUSD4 TMEM105 CH17-472G23.2 TSPAN10 RP11-551L14.4 AL132640.1
RP11-44D5.1 YWHAQP5 BTNL9 NIFKP4 DNAJC22 DAND5 MTCO3P21 ZNF583 BNIP3P28 ATP1A4 CFHR1 THAP6 ZNF429 GTF2IRD2 ANGPT4 ZYG11A ADGRD2 CFAP107 C12orf60 RP11-444E17.6 ZFP42 GUSBP2 CD160 ZNF396 SLCO1A2
HYKK ZNF483 FOXL2NB VWA5B1 ADGRF1 GYG2P1 C2orf15 AC007326.1 RP11-307A17.2 ZNF556 ZNF660 AL354828.2 ZNF490 IHO1 RP11-163E9.1 ICA1L MYCBPAP RP11-648O15.1 SMYD4 MALL ABO GDA SLC2A11 PCDHGB8P FRMD1
DLEU1 TRMT10B DNAH2 CTD-2026D20.3 PRLHR ZNF969P LDHAL6A ZNF439 SPIRE2 ABHD1 RP11-333E13.4 ZNF850 MDM4 LRRC74B TRIM73 C4BPB PROM2 CCDC38 RP11-617J18.1 KLK11 VSX1 CATSPER2P1 VSTM4 PXMP4 PKD1L2
FRMPD1 NWD1 STRC NOL9 EPPIN DMKN CTC-281F24.3 KCNAB3 CTD-2554C21.2 GLYATL1 KCNV1 NPAP1 PSMG4 EML6 EFCAB3 HOGA1 FER1L5 ABCC13 ZNF493 RPS6P20 PIGL RP11-217O12.1 FUT1 PLA2G4D PRKN
OR7D2 MOBP AC016712.1 SLC22A10 SLC26A8 KLB MYLK4 OFCC1 MTFMT RP11-402K9.1 TBX6 ROCK1P1 SPATA4 HNF4A ACSBG1 RP11-111M22.2 TFR2 DCDC1 EFCAB6 MYO15A RDH16 RP11-646I6.3 ZNF599 GRM6 ZC3H12B
FAM221A MANSC1 SLC34A2 TMEM213 ASB4 TMEM17 TRIM58 PABIR3 CLEC3A SPATA21 CASP14 RPSAP36 KASH5 ERVMER34-1 SLC36A2 SFXN2 MIXL1 ALG14 GCNT3 TCF23 CSTL1 LGI1 SERPINA10 ZNF169 CEACAM5
CCL28 ACSM2B CNGB1 SLC52A1 ZNF440 AMER3 KLC3 AP005901.1 DENND2C AFMID MISO1 LYPD5 RP11-1348G14.1 LPAL2 ENPP6 PTGES3L CTA-313A17.2 CCDC32 CTCFL TRIM72 FBXL18 MSANTD1 CYP4B1 RPS2P45 TSSC2
GABPB2 MIOX TTC21A TMEM116 IQANK1 NOS1 ZNF321P HCAR1 CAPS AL354828.1 MMS22L MEIOC ZNF716 NANOG MTO1 TYW5 AC005086.2 PDE4C RP11-386I23.1 SPATA1 ANKS4B MORN3 BCAS1 KCNK3 RP11-52B19.10
CRYZL1 EGFL8 AC008072.1 RAD51C DDX50P1 LECT2 SLC30A2 CTC1 PLIN5 SLC1A6 ELOCP33 ZNF426 CTRC ACSM3 ACP7 FGD5P1 WDR31 RP11-270M14.1 FAM153CP AC110926.4 OLA1P3 ACOXL ASPA KLRD1 OAZ3
